Gene set: hyperlipidemia
Species: Homo sapiens
Database: Harmonizome dataset GAD Gene-Disease Associations
Description: Abnormally high level of lipids in blood.. Conditions with excess LIPIDS in the blood. (Experimental Factor Ontology, EFO_0003774)
Set type: disease
Association: gene-disease associations curated from genetic association studies
Measurement: genetic association by data aggregation from genome-wide association and other genetic association studies

Genes (11):
LDLR, APOB, APOC3, LPL, SREBF2, APOA5, PPARA, APOE, CYP3A4, APOA1, INSR
